Gene set: NCI-H1734
Species: Homo sapiens
Database: Harmonizome dataset COSMIC Cell Line Gene Mutation Profiles
Description: disease: adenocarcinoma; non-small cell lung cancer (Cell Line Ontology, CLO_0008015)
Set type: cell line
Association: gene-cell line associations by mutation of gene in cell line
Measurement: gene mutation by data aggregation

Genes (713):
ADAMTS16, CDCA7L, CYP1A1, NOTCH1, SULF1, DCX, CYP46A1, CDA, SRPK3, DOCK2, UACA, ULK2, MCC, SORCS3, PML, ADAMTS17, UGT2B28, THADA, CUX1, SIRT7, GJA8, SLC20A2, OR51B2, KRAS, VPS13B,
KMT2A, SELENBP1, ARFGAP1, NR2F2, APAF1, CDH18, HRNR, RELL2, SMARCA4, ZNF234, A2ML1, TTR, SLC9A4, KRR1, UBE2O, TPP1, ROBO2, IFT22, PLEC, ADGRE1, LAMA3, POM121C, TYR, ABCD1, HPS3,
GDF10, TMPO, BPGM, MYH3, LIG3, CNTNAP5, CNBD1, RILPL2, PXYLP1, HUNK, HCN1, PINX1, COL11A2, HMGCLL1, OR2W3, PRDM6, LRP11, IL2RB, PSG2, SLC46A3, ATAD2, ZNF214, TP53, GGCT, OPTC,
PSG5, MYH13, PNLIPRP3, KIN, WDR62, LAMA2, OR4A13P, FHAD1, PCDH18, MYH7, TBATA, FRAS1, NAV3, EYA4, FAM178B, MYO6, PAX1, NLRC5, TMC2, VPS13A, TNFAIP2, NRCAM, H19, LMX1A, SMOC2,
PRDM16, OR5T2, COL20A1, ADAM9, TTN, MAGED1, MMP24, ARHGEF2, DDR1, HYOU1, DYNC2H1, CHMP2A, GUCY2D, SPAG16, PSG8, DDIT4, CYB5D2, LRP2, MICAL2, OR14I1, TENM1, CCNE1, RPTN, HECTD3, METTL13,
ST13, SIGLEC12, SLC12A4, TAS2R1, ZNF135, ST7, PCDH11X, LRRIQ1, ATF5, COL4A2, TWIST1, ZNF451, SLIT3, TFAP2A, SORBS1, CAMK1, OR4A15, MUC19, ZNF517, SNRPN, DCAF8L1, TMLHE, GCOM1, ACAA1, STK32C,
RAG2, KLHDC7A, PTGFR, DLG2, PDZD7, KLK8, ZNF454, PRSS55, USH2A, IRS2, ARHGAP18, ADAM7, ADRA1D, OR2J1, ORM1, DAAM1, MUC12, AHNAK2, WDFY3, PHF2, NRXN1, SEC16B, PRR12, PRG2, HYDIN,
MGAM, HERC1, ATM, NUP58, GCC2, FGF11, DNAH17, PPM1N, CAPN13, OBI1, PLEKHH1, NXPE2, VEZF1, CFAP46, AICDA, OR4K2, STXBP2, GLO1, OR2T1, PLXNA1, KMT2D, CHD5, ZFP2, TDRD5, RLIM,
OR4N2, OR5D16, SSBP3, MROH2B, TG, TMEM67, POU5F1B, FRMPD3, KIF21A, PCDH15, NBAS, ABT1, ZNF423, SETDB1, FLG2, BTBD8, ZNF132, SPICE1, VWDE, SMG9, EDIL3, OGG1, MDC1, CALN1, EPB41L4B,
CSMD2, CIT, ZNF189, TNS3, MUC6, MYF5, CHD7, MMD2, TAB2, COL10A1, IGSF21, SRA1, ZNF107, FASLG, LILRA6, CEP57, ASNSD1, MOXD1, SLC15A1, SMARCC2, TSLIG3C, NELL1, IMPDH2, FST, AMPH,
ANKRD18A, HR, CFAP263, SLC38A8, ITIH2, MCF2, OR6X1, PRSS37, C2CD2L, AMIGO1, DNAH11, ATP8B1, OTUD4P1, TMEM119, ITM2A, FUNDC2, OLFM3, PKHD1, OR9Q1, ST3GAL1, PLG, TRIM15, USP37, PHLDB2, LRP12,
RUSC2, ZSCAN12, GHR, RB1CC1, AHI1, HAO2, OVOL1, STEAP3, POU4F3, ADAMTS12, HNRNPUL1, GLRA4, DST, CCDC85A, PTGR2, CRIPAK, NSUN6, RAD21L1, CA3, SLC38A4, ZNF681, IBSP, SLC19A2, ULBP1, ANKHD1-EIF4EBP3,
INPP4B, ARFGEF3, SYNRG, ABCA12, CTTNBP2, HIVEP3, CELSR2, TPTE2, SEMA6C, GRM6, CACNA1E, TSHZ1, RNF213, ELMO1, MAPK15, POTEF, PDK4, URB2, RIPOR3, LOXHD1, ZNF226, ADGRG7, NOX3, ZFHX4, ARHGAP40,
KCNA1, PRDM9, NAIF1, BAZ2B, SUN1, ARHGAP21, SSRP1, MYO5A, HMCN1, MYLK2, DNAH8, ASPHD2, PLCXD3, LRRC37B, LRP2BP, ZNF335, SLITRK2, SMARCA5, GPR180, NACA, ADAMTS15, VCAN, NCAPD3, THAP4, ASIC5,
RIN2, SLC6A1, SULT2A1, TUBGCP5, PLXDC2, MGAT4C, USP21, ITGB2, DCHS1, ING1, STRN, USP24, TEX13A, FANCM, MFN2, BBOX1, DNAH5, ZNF321P, THSD7B, OR4Q3, SLCO1A2, ZNF318, COX18, ESCO1, KIF2B,
UBE2NL, NBEAL1, CHST6, OR4N4, OR8B12, CPS1, F9, CPA3, TENM2, RP1L1, TPTE, CLEC4E, GRHPR, SENP2, NMRK2, SLC37A2, PSG11, POU6F2, FRMPD4, CES4A, CACNB4, LHFPL1, ELMOD1, DPP10, FLG,
EPHA3, CYP3A4, NLRP8, SLCO4C1, MYO3A, HDHD3, PRP4K, UBR1, AAK1, UBQLN1, KIR3DL2, PGD, RHBG, CSMD1, TRIM64B, MDGA2, MYO15A, FMN2, SIMC1, PROX1, RUFY4, SLC34A2, APOB, DYTN, SNTG1,
TSC22D2, OR5B2, ARHGEF16, OR8J1, NPY1R, SYN3, SYNDIG1L, NLRP13, LMOD3, CATSPERG, GRM4, MNDA, MUC16, SLC6A13, SLC6A15, SALL1, GRID1, LPIN2, PLCH1, PNPLA8, WDR17, FUT9, ANKRD52, SCN7A, CACNA1C,
FREM3, ZFPM2, PAPPA2, IGFN1, SLC15A3, CCL3, INSIG1, BTN3A1, RGS2, INPPL1, SLC4A11, CORO2B, HAUS7, STK11, RERGL, ADGRG4, ABCA13, KCNG2, SH3BP1, PARVA, PCDHA3, DUSP22, SLITRK3, SMARCE1, LRIG3,
ADA, KCNH7, CPN2, RP1, ADNP, LRP1B, MROH1, ZNF652, TARS1, SMG7, GRHL1, ZNF415, ENDOU, SLC34A1, LRRC75A, BSN, KCTD16, ASXL1, VEGFD, DEFB129, OR5B3, RBM6, CLDN10, OR4C13, CD36,
ZNF385D, GRM3, CLECL1, PIEZO2, TMEM132B, PARP12, PTPN4, ADARB1, MRPS17, SLC14A2, SERPINA11, KIFBP, VWA3A, MUC2, COL11A1, SPTA1, TMEM150A, OR2F2, CAPN11, MAP3K20, EPHB1, KAT6A, TRIML2, IMPG2, TUBA3E,
GALNT14, ZNF585A, ZNF543, FKBP14, ATP7B, CENPW, BCORL1, CD34, ESRRG, CPT2, GRHL3, SHANK1, MYCBP2, ACRBP, GPR179, COX7A2, GLP2R, OR6C6, PSMB4, CDH9, PTER, GUCY1B1, ZNF74, ZNF665, XIRP2,
OR6Y1, IFT88, PAK2, OR2D2, NTRK3, PLEKHA8P1, RBM11, ZC3H12B, RRM1, SPATA31F1, PLXNA3, F13A1, OTOG, OPLAH, TNIK, CCNL2, RB1, ADAMTSL3, SLC6A5, CDH12, KCNMA1, TMEM223, ALPK3, FAM185A, FBXO10,
GSTT2B, ITGAL, STARD8, ZW10, THSD7A, HTRA2, MYO16, CPA2, OR5D14, KIRREL1, GARNL3, FAM131B, OR2T3, ITGA8, CAMKK2, MYBPC1, CFAP44, PCDHB10, CDH10, CLCA2, SIK3, SH3PXD2B, USP26, GJD2, BTNL3,
GPR142, NTNG1, DYSF, ZNF592, CR2, SEZ6L, TLR4, ZNF155, COQ3, FAM131C, CSPG4, COL22A1, ZNF345, EXT2, JPH1, OR2T2, HSPA12A, PHKA1, AGMO, ADGRG6, FKBP4, CRB1, FER1L6, ADGRA2, CD163L1,
ZNF142, MED12L, FBXL7, TUBB7P, SLC13A4, ZNF567, POM121L2, MED10, CLSPN, GPHN, SERHL2, FBXO32, COL6A3, ZNF649, PNLIPRP1, GEMIN5, TBX6, CD3D, KIAA0408, UCKL1, CSMD3, SULF2, CNTNAP2, PRRG3, BIRC7,
NBEA, MYOF, TOP2A, MSR1, FUT1, PARD3, CEACAM18, CACNA1G, ERBB4, ARL17A, ZNF223, PAX5, USP29, ZRANB3, ELP2, ZNF654, GADL1, FAT2, MMS22L, ACAN, DNAI4, RBL1, NR2E1, SLITRK5, GALNT17,
ANKHD1, INTS2, CAMSAP1, PLEKHG1, RANBP9, IHH, RAB3GAP1, PLEKHG3, PSG1, ICMT, PABPC1L, HLA-C, NF1, DOCK5, RYR2, ZC3HAV1, MORC1, AQP7, CPNE6, PDLIM7, UTP20, NLRP3, MIEF2, KANSL1, SERPINB5,
NDST2, BSDC1, GDA, PCDH17, BCL11A, EVPLL, INPP1, FAM9A, CD84, PCDHGA12, PIK3C3, OLFML1, CCKBR
